# decreased protein localization to chromatin at RNA polymerase II promoter during vegetative growth

Organism: Schizosaccharomyces pombe
Source: PomBase single-locus phenotype annotations

A cell phenotype observed in the vegetative growth phase of the life cycle in which the localization of a protein to chromatin at RNA polymerase II promoters is decreased.

Genes whose perturbation gives this phenotype (3):
- ams2 (GATA-type transcription factor Ams2): ams2-MZF (amino_acid_mutation, Not assayed or wild type, Chromatin immunoprecipitation experiment) PMID:27901072; ams2-C1 (partial_amino_acid_deletion, Not assayed or wild type, Chromatin immunoprecipitation experiment) PMID:27901072
- lsk1 (P-TEFb-associated cyclin-dependent protein kinase Lsk1): lsk1delta (deletion, Chromatin immunoprecipitation experiment) PMID:20605454
- rpb1 (DNA-directed RNA polymerase II subunit Rpb1): rpb1-CTD-S2A (amino_acid_mutation, Not assayed or wild type, Chromatin immunoprecipitation experiment) PMID:20605454

Identifier: FYPO:0005047
Synonyms: decreased protein localisation to chromatin at RNA polymerase II promoter during vegetative growth; decreased protein localization to chromatin at RNA pol II promoter during vegetative growth; reduced protein localization to chromatin at RNA polymerase II promoter during vegetative growth
Parent terms: is a decreased protein localization to chromatin at RNA polymerase II-transcribed genes during vegetative growth
